Gene list: MP:0004982 abnormal osteoclast morphology
Species: Mus musculus
Database: Enrichr library MGI Mammalian Phenotype 2017
Set type: genes associated with a phenotype

Genes (46):
- Adipoq (adiponectin, C1Q and collagen domain containing)
- Adrb2 (adrenergic receptor, beta 2)
- Atp6v0d2 (ATPase, H+ transporting, lysosomal V0 subunit D2)
- Cartpt (CART prepropeptide)
- Cav1 (caveolin 1, caveolae protein)
- Cd68 (CD68 antigen)
- Cebpb (CCAAT/enhancer binding protein beta)
- Clcn7 (chloride channel, voltage-sensitive 7)
- Csf1 (colony stimulating factor 1 (macrophage))
- Csf1r (colony stimulating factor 1 receptor)
- Ctsk (cathepsin K)
- Fosl2 (fos-like antigen 2)
- Gab2 (growth factor receptor bound protein 2-associated protein 2)
- Gpr55 (G protein-coupled receptor 55)
- Hspg2 (perlecan (heparan sulfate proteoglycan 2))
- Ibsp (integrin binding sialoprotein)
- Ifnar1 (interferon (alpha and beta) receptor 1)
- Ifnb1 (interferon beta 1, fibroblast)
- Il6st (interleukin 6 signal transducer)
- Inpp4b (inositol polyphosphate-4-phosphatase, type II)
- Inpp5d (inositol polyphosphate-5-phosphatase D)
- Itgb3 (integrin beta 3)
- Jdp2 (Jun dimerization protein 2)
- Kitl (kit ligand)
- Kl (klotho)
- Lif (leukemia inhibitory factor)
- Mitf (melanogenesis associated transcription factor)
- Nos2 (nitric oxide synthase 2, inducible)
- Notch2 (notch 2)
- Npr3 (natriuretic peptide receptor 3)
- Ocstamp (osteoclast stimulatory transmembrane protein)
- Pdk4 (pyruvate dehydrogenase kinase, isoenzyme 4)
- Pex7 (peroxisomal biogenesis factor 7)
- Pgr (progesterone receptor)
- Pthlh (parathyroid hormone-like peptide)
- Ptprc (protein tyrosine phosphatase receptor type C)
- Pth (parathyroid hormone)
- Sbno2 (strawberry notch 2)
- Sgpl1 (sphingosine phosphate lyase 1)
- Slc4a2 (solute carrier family 4 (anion exchanger), member 2)
- Sparc (secreted acidic cysteine rich glycoprotein)
- Sqstm1 (sequestosome 1)
- Tnfrsf11a (tumor necrosis factor receptor superfamily, member 11a, NFKB activator)
- Tnfrsf11b (tumor necrosis factor receptor superfamily, member 11b (osteoprotegerin))
- Traf6 (TNF receptor-associated factor 6)
- Tyrobp (TYRO protein tyrosine kinase binding protein)
